Set: Schlafen family
Species: Homo sapiens
Database: Harmonizome dataset InterPro Predicted Protein Domain Annotations
Link: https://www.ebi.ac.uk/interpro/entry/IPR029684
Set type: protein domain
Association: protein-protein domain associations by sequence similarity to domain signatures
Measurement: association by computational motif search

Genes (7):
- SLFN14 (schlafen family member 14)
- SLFNL1 (schlafen like 1)
- SLFN12L (schlafen family member 12 like)
- SLFN5 (schlafen family member 5)
- SLFN11 (schlafen family member 11)
- SLFN12 (schlafen family member 12)
- SLFN13 (schlafen family member 13)
